Curated Gene Ontology annotations of one organism
Evidence codes: ISS sequence or structural similarity

extracellular region (cellular component, GO:0005576)
- Gp-9 (Pheromone-binding protein Gp-9): located in, ISS

social behavior (biological process, GO:0035176)
- Gp-9: involved in, ISS

Organism: Solenopsis substituta
